SMAD-19615063-ovarian surface epithelium-human
Homo sapiens, Harmonizome dataset ChEA Transcription Factor Binding Site Profiles

Study: PMID:19615063
Set type: transcription factor binding site profile
Association: gene-transcription factor binding site profile associations from low-throughput or high-throughput transcription factor functional studies
Measurement: association by data aggregation

Genes (116):
GTF2H2 DDAH1 IL6 USP4 ST6GAL2 KLF12 MICAL2 SEMA4B HSF2BP SYNGR1 NTN4 PTHLH TRPC4 KDM4C OAS1 RANBP9 DNAJC6 THBD EPSTI1 CFLAR SLC35F2 FOXG1 ADAM19 ZNF638 DKK1
PIR FBXO32 RUNX1T1 ARHGEF10 HIPK3 PELO ABCA8 MSN LTBP2 LCP1 CD3G GCNT2 SYTL2 ABAT PLXND1 FBXL14 SP110 EPB41L4B ADORA2B TET1 NASP ARMC8 CAMK2D IL7 LINC03124
GLIS1 DZIP3 AFG2B RGS7 C6orf62 TTC14 TRRAP PRDM1 SMAD3 UBE2D3 KLF9 CSNK1A1 APOL6 HAUS6 LRCH1 SSBP2 LRRC20 DNM3 UBE3C TBX3 DMBT1 RTP4 HERC1 NFAT5 RGS4
SAMD3 SPOCD1 TM4SF1 STARD4 TNC ATXN1 ZNF146 ZNF132 GPHN RNF144B STK38L TSLP ARL2BP SLC18B1 PRR7 PMEPA1 TCF12 RASA2 CYTH1 SRSF5 TAB2 EMP1 HDAC9 CASP8 FRAT1
ENPP2 MED16 GYPC TNFSF13B IL1B PNPLA3 RGS17 APOL3 BDNF NAV3 ARHGAP5 MCL1 KITLG PREX1 LAMA4 UGDH
